Phenotype: normal regulation of translation in response to osmotic stress
Species: Schizosaccharomyces pombe
Database: PomBase single-locus phenotype annotations
Description: A gene expression phenotype observed in the vegetative growth phase of the life cycle in which regulation of translation in response to osmotic stress is normal (i.e. indistinguishable from wild type).
Identifier: FYPO:0005214
Synonyms: normal regulation of translation in response to osmotic stress during vegetative growth
Parent terms: is a normal regulation of translation in response to stress during vegetative growth

Genes whose perturbation gives this phenotype (2):
- gcn2 (eIF2 alpha kinase Gcn2): gcn2delta (deletion, Other) PMID:26493332
- tif211 (translation initiation factor eIF2 subunit alpha): tif211-S52A (amino_acid_mutation, Not assayed or wild type, Other) PMID:26493332
